# protein hexamerization

Organism: Homo sapiens
Source: Gene Ontology annotations
Aspect: biological process
Evidence codes: IDA direct assay; IEA electronic annotation; ISS sequence or structural similarity

The formation of a protein hexamer, a macromolecular structure consisting of six noncovalently associated identical or nonidentical subunits.

Genes annotated directly (15):
- NME4 (NME/NM23 nucleoside diphosphate kinase 4): involved in, IDA PMID:10799505
- NME1 (NME/NM23 nucleoside diphosphate kinase 1): involved in, IDA PMID:11835509
- TWNK (twinkle mtDNA helicase): involved in, IDA PMID:18971204
- PRPS2 (phosphoribosyl pyrophosphate synthetase 2): involved in, IDA PMID:37248548; IDA PMID:40295500
- UGDH (UDP-glucose 6-dehydrogenase): involved in, IDA PMID:27966912
- LRRC8D (leucine rich repeat containing 8 VRAC subunit D): involved in, IDA PMID:32415200
- NME3 (NME/NM23 nucleoside diphosphate kinase 3): involved in, IDA PMID:11277919; IDA PMID:37584589
- LETM1 (leucine zipper and EF-hand containing transmembrane protein 1): involved in, ISS; IEA
- YME1L1 (YME1 like 1 ATPase): involved in, IDA PMID:27786171
- PRPS1 (phosphoribosyl pyrophosphate synthetase 1): involved in, ISS
- MAT2A (methionine adenosyltransferase 2A): involved in, IDA PMID:25075345
- LRRC8A (leucine rich repeat containing 8 VRAC subunit A): involved in, IDA PMID:30095067; ISS; IEA
- SPAST (spastin): involved in, IDA PMID:17389232; IEA
- LRRC8C (leucine rich repeat containing 8 VRAC subunit C): involved in, ISS; IEA
- FIGNL1 (fidgetin like 1): involved in, IDA PMID:39636933; IDA PMID:41166468; IEA

Identifier: GO:0034214
Synonyms: protein hexamer assembly; protein hexamer biosynthesis; protein hexamer biosynthetic process; protein hexamer formation
Parent terms: is a protein complex oligomerization
